# PILRA

Organism: Homo sapiens
Source: Harmonizome dataset Pathway Commons Protein-Protein Interactions
Set type: interacting protein
Association: protein-protein associations from low-throughput or high-throughput protein-protein interaction data
Measurement: association by data aggregation

paired immunoglobin-like type 2 receptor alpha. Cell signaling pathways rely on a dynamic interaction between activating and inhibiting processes. SHP-1-mediated dephosphorylation of protein tyrosine residues is central to the regulation of several cell signaling pathways. Two types of inhibitory receptor superfamily members are immunoreceptor tyrosine-based inhibitory motif (ITIM)-bearing receptors and their non-ITIM-bearing, activating counterparts. Control of cell signaling via SHP-1 is thought to occur through a balance between PILRalpha-mediated inhibition and PILRbeta-mediated activation. These paired immunoglobulin-like receptor genes are located in a tandem head-to-tail orientation on chromosome 7. This particular gene encodes the ITIM-bearing member of the receptor pair, which functions in the inhibitory role. Alternative splicing has been observed at this locus and three variants, each encoding a distinct isoform, are described. [provided by RefSeq, Jul 2008] (NCBI Entrez Gene Database, 29992)

Genes (5):
PTPN11, SORBS1, PTPN6, DNPH1, FCAR

Link: http://www.ncbi.nlm.nih.gov/gene/29992
